Thrombospondin-1 (THBS1)
Therapeutic Target Database, clinical trial target

Gene: THBS1
Synonyms: TSP1; TSP; Glycoprotein G
Function: Binds heparin. May play a role in dentinogenesis and/or maintenance of dentin and dental pulp. Ligand for CD36 mediating antiangiogenic properties. Plays a role in ER stress response, via its interaction with the activating transcription factor 6 alpha (ATF6) which produces adaptive ER stress response factors. Adhesive glycoprotein that mediates cell-to-cell and cell-to-matrix interactions.

Drugs by highest clinical status
Phase 2: ABT-510 (modulator); CVX-045 (agonist)
